Organism: Xenopus laevis
Source: Gene Ontology annotations
Aspect: biological process
Evidence codes: IEA electronic annotation

Genes annotated directly (2):
- ap1ar.S (adaptor related protein complex 1 associated regulatory protein S homeolog): acts upstream of or within, IEA
- ap1ar.L (adaptor related protein complex 1 associated regulatory protein L homeolog): acts upstream of or within, IEA

Further genes annotated to more specific terms (5):
ctnnb1.L, foxd1.L, itgb1bp1.S, limch1.L, pten.L

GO term: negative regulation of cell motility
Any process that stops, prevents, or reduces the frequency, rate or extent of cell motility.
Identifier: GO:2000146
Synonyms: negative regulation of cell locomotion; negative regulation of movement of a cell
Parent terms: is a negative regulation of locomotion; is a negative regulation of cellular process; is a regulation of cell motility
Regulates: negatively regulates cell motility
Child terms with annotated genes: negative regulation of cell migration (5)
